GO term: cellular response to dithiothreitol
Species: Mus musculus
Database: Gene Ontology annotations
Description: Any process that results in a change in state or activity of a cell (in terms of movement, secretion, enzyme production, gene expression, etc.) as a result of a dithiothreitol stimulus.
Identifier: GO:0072721
Synonyms: cellular response to 1,4-dithiothreitol; cellular response to DTT
Parent terms: is a response to dithiothreitol; is a cellular response to oxygen-containing compound
Aspect: biological process
Evidence codes: IEA electronic annotation; ISO sequence orthology

Genes annotated directly (1):
- Cers1 (ceramide synthase 1): involved in, IEA; ISO
